# resistance to chemicals: decreased (lovastatin)

Organism: Saccharomyces cerevisiae S288C
Source: Saccharomyces Genome Database phenotype annotations

Genes whose perturbation gives this phenotype (63):
- ARV1 (sterol homeostasis protein ARV1): null, homozygous diploid, large-scale survey PMID:18156287
- BCK1 (mitogen-activated protein kinase kinase kinase BCK1): null, homozygous diploid, large-scale survey PMID:18156287
- BTS1 (farnesyltranstransferase): null, homozygous diploid, large-scale survey PMID:18156287
- BUB1 (protein kinase BUB1): null, homozygous diploid, large-scale survey PMID:18156287
- BUD27 (prefoldin-like protein): null, homozygous diploid, large-scale survey PMID:18156287
- CAX4 (dolichyldiphosphatase): null, homozygous diploid, large-scale survey PMID:18156287
- CDC50 (aminophospholipid translocase regulatory protein CDC50): null, homozygous diploid, large-scale survey PMID:18156287
- CIN4 (Arf family GTPase CIN4): null, homozygous diploid, large-scale survey PMID:18156287
- CNB1 (calcineurin regulatory subunit B): null, homozygous diploid, large-scale survey PMID:18156287
- DRS2 (aminophospholipid-translocating P4-type ATPase DRS2): null, homozygous diploid, large-scale survey PMID:18156287
- ERG3 (C-5 sterol desaturase): null, homozygous diploid, large-scale survey PMID:18156287
- ERG6 (sterol 24-C-methyltransferase): null, homozygous diploid, large-scale survey PMID:18156287
- FYV4 (mitochondrial 37S ribosomal protein mS41 FYV4): null, homozygous diploid, large-scale survey PMID:18156287
- GET1 (GET complex subunit GET1): null, homozygous diploid, large-scale survey PMID:18156287
- GET2 (GET complex subunit GET2): null, homozygous diploid, large-scale survey PMID:18156287
- HMG1 (hydroxymethylglutaryl-CoA reductase (NADPH) HMG1): null, heterozygous diploid, systematic mutation set PMID:14718172
- HOF1 (formin-binding protein HOF1): null, homozygous diploid, large-scale survey PMID:18156287
- LDB7 (Ldb7p): null, homozygous diploid, large-scale survey PMID:18156287
- LGE1 (Lge1p): null, homozygous diploid, large-scale survey PMID:18156287
- MCK1 (serine/threonine/tyrosine protein kinase MCK1): null, homozygous diploid, large-scale survey PMID:18156287
- NUT1 (Nut1p): null, homozygous diploid, large-scale survey PMID:18156287
- PDR1 (drug-responsive transcription factor PDR1): null, classical genetics PMID:21757925
- PDR5 (ATP-binding cassette multidrug transporter PDR5): null, classical genetics PMID:21757925
- PLC1 (phosphatidylinositol phospholipase C): null, homozygous diploid, large-scale survey PMID:18156287
- POP2 (CCR4-NOT core DEDD family RNase subunit POP2): null, homozygous diploid, large-scale survey PMID:18156287
- PTC1 (type 2C protein phosphatase PTC1): null, homozygous diploid, large-scale survey PMID:18156287
- RAD51 (recombinase RAD51): null, homozygous diploid, large-scale survey PMID:18156287
- RAM1 (protein farnesyltransferase): null, homozygous diploid, large-scale survey PMID:18156287
- RIM8 (Rim8p): null, homozygous diploid, large-scale survey PMID:18156287
- RIM9 (Rim9p): null, homozygous diploid, large-scale survey PMID:18156287
- RPL31A (60S ribosomal protein eL31 RPL31A): null, homozygous diploid, large-scale survey PMID:18156287
- RSC2 (Rsc2p): null, homozygous diploid, large-scale survey PMID:18156287
- SAC3 (Sac3p): null, homozygous diploid, large-scale survey PMID:18156287
- SIF2 (Sif2p): null, homozygous diploid, large-scale survey PMID:18156287
- SIN4 (Sin4p): null, homozygous diploid, large-scale survey PMID:18156287
- SND3 (Snd3p): null, homozygous diploid, large-scale survey PMID:18156287
- SOH1 (mediator complex subunit SOH1): null, homozygous diploid, large-scale survey PMID:18156287
- SPF1 (ion-transporting P-type ATPase SPF1): null, classical genetics PMID:30785834
- SRB5 (Srb5p): null, homozygous diploid, large-scale survey PMID:18156287
- SRF1 (phospholipase D regulator): null, homozygous diploid, large-scale survey PMID:18156287
- SRV2 (adenylate cyclase-binding protein): null, homozygous diploid, large-scale survey PMID:18156287
- STP1 (Stp1p): null, homozygous diploid, large-scale survey PMID:18156287
- SWH1 (oxysterol-binding protein related protein SWH1): null, classical genetics, elevated temperature (37°C) PMID:11238399
- TAF14 (TATA-binding protein-associated factor TAF14): null, homozygous diploid, large-scale survey PMID:18156287
- THO2 (Tho2p): null, homozygous diploid, large-scale survey PMID:18156287
- TKL1 (transketolase TKL1): null, homozygous diploid, large-scale survey PMID:18156287
- TRP1 (phosphoribosylanthranilate isomerase TRP1): null, homozygous diploid, large-scale survey PMID:18156287
- TUP1 (chromatin-silencing transcriptional regulator TUP1): null, homozygous diploid, large-scale survey PMID:18156287
- UME6 (DNA-binding transcriptional regulator UME6): null, homozygous diploid, large-scale survey PMID:18156287
- VAN1 (Van1p): null, homozygous diploid, large-scale survey PMID:18156287
- VMA1 (H(+)-transporting V1 sector ATPase subunit A): null, homozygous diploid, large-scale survey PMID:18156287
- VMA2 (H(+)-transporting V1 sector ATPase subunit B): null, homozygous diploid, large-scale survey PMID:18156287
- VMA21 (Vma21p): null, homozygous diploid, large-scale survey PMID:18156287
- VMA9 (H(+)-transporting V0 sector ATPase subunit e): null, homozygous diploid, large-scale survey PMID:18156287
- VPS28 (ESCRT-I subunit protein VPS28): null, homozygous diploid, large-scale survey PMID:18156287
- VPS65 (Dubious open reading frame; unlikely to encode a functional protein, based on available experimental and comparative sequence data; not conserved in closely related Saccharomyces species; 75% of ORF overlaps the verified gene SFH1; deletion causes a vacuolar protein sorting defect and blocks anaerobic growth): null, homozygous diploid, large-scale survey PMID:18156287
- VPS69 (Dubious open reading frame; unlikely to encode a functional protein, based on available experimental and comparative sequence data; not conserved in closely related Saccharomyces species; 85% of ORF overlaps the verified gene SRP54; deletion causes a vacuolar protein sorting defect): null, homozygous diploid, large-scale survey PMID:18156287
- VPS8 (CORVET complex membrane-binding subunit VPS8): null, heterozygous diploid, systematic mutation set PMID:14718172
- YAF9 (YEATS domain-containing protein YAF9): null, homozygous diploid, large-scale survey PMID:18156287
- YEL045C: null, homozygous diploid, large-scale survey PMID:18156287
- YJL175W: null, homozygous diploid, large-scale survey PMID:18156287
- YTA7 (chromatin segregase YTA7): null, classical genetics, hypersensitive PMID:19416104
- ZAP1 (Zap1p): null, homozygous diploid, large-scale survey PMID:18156287

Parent terms: is a resistance to chemicals: decreased
